# PMC7966680-mmc2.xlsx-T09 Markers - All T Cells-Up

Organism: Homo sapiens
Source: Enrichr library Rummagene signatures
Set type: gene sets mined from supplementary tables of open-access papers
Resource: https://rummagene.com/

Labelled up (68):
SPOCK2, PDE4D, BORCS5, MAF, DPP4, PLEKHO1, TNFRSF25, ERN1, CYB561, PTGER2, CDKN1A, ADAM19, PASK, FAM107B, GLRX, LTB, RORA, TIMP1, CDC14A, FAS, INPP4B, SYNE2, PPP1CB, TMEM156, TRADD,
DUSP6, KCTD12, PERP, CCDC167, MYBL1, TNFAIP3, IL15RA, CARD19, KLRB1, KLF6, LIMS1, TTC39C, DUSP5, ZFP36L1, TNFRSF4, REL, AMMECR1, ZC3H12D, TIPARP, SLAMF1, ITGA4, TPT1P8, AQP3, DUSP16, RNASE2,
TPT1, SOD2, CD52, TIFA, GRN, ODF2L, CTSH, SESN1, PLEKHA7, DUSP1, RNASE3, IL7R, TPPP3, AQP9, CTSZ, USP10, IER5, GPR183

Study: PMC7966680
